Organism: Homo sapiens
Source: Enrichr library Jensen DISEASES
Set type: genes associated with a disease
Resource: http://diseases.jensenlab.org/

Genes (16):
18S, ABCB8, ALPI, ALPP, CDK10, DERA, GPR83, ITGA11, LCN9, LSG1, MAP1B, NRSN1, RBM45, RLN3, STAB2, TUBE1

Gene list: Tick infestation
